Elevated expression in Respiratory secretory cells (cell type)
Homo sapiens, Human Protein Atlas

Genes (183):
- SLC27A2: (cell type enhanced, 131.2 nCPM)
- CYP2J2: (cell type enhanced, 96.6 nCPM)
- LRIG1: (cell type enhanced, 196.3 nCPM)
- CRYM: (cell type enhanced, 28.9 nCPM)
- CYP2A13: (group enriched, 74.0 nCPM)
- CRACR2B: (cell type enhanced, 125.9 nCPM)
- CXCL6: (cell type enhanced, 316.9 nCPM)
- SLC10A5: (cell type enhanced, 3.4 nCPM)
- CCND1: (cell type enhanced, 328.7 nCPM)
- MGST1: (cell type enhanced, 1122.4 nCPM)
- LHFPL7 (LHFPL tetraspan subfamily member 7): (cell type enhanced, 7.7 nCPM)
- WFDC2: (cell type enhanced, 10774.8 nCPM)
- EPHX4: (cell type enhanced, 9.6 nCPM)
- SCGB1A1 (secretoglobin family 1A member 1): (group enriched, 77673.4 nCPM)
- CDH26: (cell type enhanced, 205.5 nCPM)
- DHRS9 (dehydrogenase/reductase 9): (cell type enhanced, 186.2 nCPM)
- CREB3L1 (cAMP responsive element binding protein 3 like 1): (cell type enhanced, 182.3 nCPM)
- SERPINB3: (group enriched, 6921.1 nCPM)
- BMPR1B: (cell type enhanced, 688.0 nCPM)
- ST6GALNAC1: (cell type enhanced, 231.6 nCPM)
- SCNN1A: (cell type enhanced, 296.1 nCPM)
- PAQR4: (cell type enhanced, 43.0 nCPM)
- SALL4: (cell type enhanced, 7.2 nCPM)
- DUOX1: (cell type enhanced, 163.1 nCPM)
- SIX2: (cell type enhanced, 11.8 nCPM)
- CYP26A1: (cell type enhanced, 7.7 nCPM)
- FOXE1 (forkhead box E1): (cell type enhanced, 3.2 nCPM)
- XBP1: (cell type enhanced, 959.1 nCPM)
- VILL (villin like): (cell type enhanced, 78.2 nCPM)
- PLEKHG7: (cell type enhanced, 76.7 nCPM)
- NHERF2: (cell type enhanced, 221.7 nCPM)
- CHP2 (calcineurin like EF-hand protein 2): (cell type enhanced, 72.1 nCPM)
- SERPINB7 (serpin family B member 7): (cell type enhanced, 26.5 nCPM)
- MESP1: (cell type enhanced, 61.2 nCPM)
- RAPGEFL1: (cell type enhanced, 94.8 nCPM)
- ALCAM: (cell type enhanced, 1807.6 nCPM)
- GSTA1: (cell type enhanced, 466.3 nCPM)
- C9orf152: (cell type enhanced, 44.9 nCPM)
- LYPD6B: (cell type enhanced, 189.7 nCPM)
- SOX21: (cell type enhanced, 31.4 nCPM)
- KSR1 (kinase suppressor of ras 1): (cell type enhanced, 227.2 nCPM)
- LCN2: (cell type enhanced, 3151.1 nCPM)
- SPDEF: (cell type enhanced, 54.6 nCPM)
- SLC16A11: (cell type enhanced, 21.0 nCPM)
- ERN2: (cell type enhanced, 178.5 nCPM)
- CELSR1: (cell type enhanced, 211.3 nCPM)
- PLAAT4: (cell type enhanced, 271.9 nCPM)
- AKR1C1 (aldo-keto reductase family 1 member C1): (cell type enhanced, 379.7 nCPM)
- MACC1: (cell type enhanced, 448.8 nCPM)
- MUC20: (cell type enhanced, 7.6 nCPM)
- PLEKHS1: (cell type enhanced, 405.4 nCPM)
- SLC4A11 (solute carrier family 4 member 11): (cell type enhanced, 34.2 nCPM)
- SMIM31: (cell type enhanced, 116.7 nCPM)
- ATP12A: (group enriched, 184.7 nCPM)
- TNFSF10: (cell type enhanced, 400.1 nCPM)
- SIX1: (cell type enhanced, 69.5 nCPM)
- OTX1: (cell type enhanced, 19.9 nCPM)
- UGT2A1: (cell type enhanced, 30.2 nCPM)
- PRR15: (cell type enhanced, 129.3 nCPM)
- CEACAM6: (cell type enhanced, 449.1 nCPM)
- VTCN1: (cell type enhanced, 98.6 nCPM)
- KLK14: (cell type enhanced, 3.7 nCPM)
- GSTP1: (cell type enhanced, 4655.5 nCPM)
- SDK1 (sidekick cell adhesion molecule 1): (cell type enhanced, 2023.2 nCPM)
- CHST6: (cell type enhanced, 41.7 nCPM)
- SACK1E: (cell type enhanced, 65.6 nCPM)
- FOXA1: (cell type enhanced, 147.6 nCPM)
- FYB2: (cell type enhanced, 281.7 nCPM)
- SLC6A14: (cell type enhanced, 228.2 nCPM)
- MUC16: (cell type enhanced, 435.6 nCPM)
- WNT3A: (cell type enhanced, 8.1 nCPM)
- TRIM7: (cell type enhanced, 52.9 nCPM)
- EYA1: (cell type enhanced, 384.5 nCPM)
- MYH14: (cell type enhanced, 356.5 nCPM)
- ALDH2: (cell type enhanced, 446.1 nCPM)
- RBBP9: (cell type enhanced, 35.3 nCPM)
- EPHX1 (epoxide hydrolase 1): (cell type enhanced, 355.2 nCPM)
- TMEM238: (cell type enhanced, 186.3 nCPM)
- EGFL6 (EGF like domain multiple 6): (cell type enhanced, 31.2 nCPM)
- ADH1C: (cell type enhanced, 131.6 nCPM)
- SLPI: (cell type enhanced, 25615.0 nCPM)
- SCNN1G (sodium channel epithelial 1 subunit gamma): (cell type enhanced, 121.9 nCPM)
- UPK1B: (cell type enhanced, 219.5 nCPM)
- SCGB3A1: (group enriched, 29303.3 nCPM)
- DMRT3: (cell type enhanced, 14.1 nCPM)
- BPIFB1: (group enriched, 9172.4 nCPM)
- CYP4X1: (cell type enhanced, 61.6 nCPM)
- PRSS23: (cell type enhanced, 1714.5 nCPM)
- KRT19: (cell type enhanced, 8050.2 nCPM)
- NTN1: (cell type enhanced, 420.8 nCPM)
- IL33: (cell type enhanced, 92.5 nCPM)
- SLITRK6: (cell type enhanced, 79.2 nCPM)
- BMP3: (cell type enhanced, 22.6 nCPM)
- CHST9: (cell type enhanced, 2028.0 nCPM)
- TSHZ2: (cell type enhanced, 1367.6 nCPM)
- PLAC8: (cell type enhanced, 735.6 nCPM)
- ATP2C2: (cell type enhanced, 209.7 nCPM)
- ILDR1: (cell type enhanced, 31.8 nCPM)
- MMP13: (cell type enhanced, 1.0 nCPM)
- CXCL17: (cell type enhanced, 1435.5 nCPM)
- CTSC: (cell type enhanced, 627.1 nCPM)
- ALDH3A1: (cell type enhanced, 387.4 nCPM)
- DEGS2 (delta 4-desaturase, sphingolipid 2): (cell type enhanced, 172.5 nCPM)
- PTGFR: (cell type enhanced, 63.5 nCPM)
- DMRTA2: (cell type enhanced, 11.3 nCPM)
- PLPP2: (cell type enhanced, 248.8 nCPM)
- VSTM2L: (cell type enhanced, 46.8 nCPM)
- CXCL1: (cell type enhanced, 973.0 nCPM)
- AC007325.2: (cell type enhanced, 3.2 nCPM)
- TMPRSS4: (cell type enhanced, 390.8 nCPM)
- AHR: (cell type enhanced, 75.8 nCPM)
- AKR1C2: (cell type enhanced, 259.3 nCPM)
- STEAP4: (cell type enhanced, 272.4 nCPM)
- GPRC5A: (cell type enhanced, 987.1 nCPM)
- HES4: (cell type enhanced, 290.0 nCPM)
- FGFBP1: (cell type enhanced, 273.1 nCPM)
- WIPI1: (cell type enhanced, 203.6 nCPM)
- ADAM28: (cell type enhanced, 213.0 nCPM)
- HS3ST1: (cell type enhanced, 271.5 nCPM)
- ALDH1A1: (cell type enhanced, 1138.0 nCPM)
- EYA2: (cell type enhanced, 500.3 nCPM)
- RDH10: (cell type enhanced, 285.6 nCPM)
- S100A6 (S100 calcium binding protein A6): (cell type enhanced, 9486.3 nCPM)
- TSPAN1: (cell type enhanced, 1004.9 nCPM)
- CHL1: (cell type enhanced, 327.2 nCPM)
- EVA1C: (cell type enhanced, 410.2 nCPM)
- GLUD1: (cell type enhanced, 497.2 nCPM)
- KCNE3: (cell type enhanced, 50.6 nCPM)
- TRIM68: (cell type enhanced, 14.5 nCPM)
- CP: (cell type enhanced, 438.6 nCPM)
- FUT6: (cell type enhanced, 52.9 nCPM)
- FUT2: (cell type enhanced, 121.9 nCPM)
- SERPINB11: (cell type enhanced, 214.1 nCPM)
- AQP3: (cell type enhanced, 1045.1 nCPM)
- RIMS1: (cell type enhanced, 438.5 nCPM)
- PITPNM3 (PITPNM family member 3): (cell type enhanced, 54.1 nCPM)
- ALOX15: (cell type enhanced, 142.6 nCPM)
- CYP2F1: (group enriched, 399.0 nCPM)
- C16orf89: (cell type enhanced, 98.8 nCPM)
- TMC5: (cell type enhanced, 389.5 nCPM)
- DUSP5: (cell type enhanced, 238.0 nCPM)
- KLK11: (cell type enhanced, 391.8 nCPM)
- VWA2: (cell type enhanced, 36.5 nCPM)
- MYCL: (cell type enhanced, 26.1 nCPM)
- ADORA2B: (cell type enhanced, 34.5 nCPM)
- S100P: (cell type enhanced, 1244.7 nCPM)
- NUDT8 (nudix hydrolase 8): (cell type enhanced, 108.3 nCPM)
- AGR2: (cell type enhanced, 3712.2 nCPM)
- CYP2C18: (cell type enhanced, 4.1 nCPM)
- CYP4B1: (cell type enhanced, 446.9 nCPM)
- KLHDC7A: (cell type enhanced, 6.3 nCPM)
- BMAL2 (basic helix-loop-helix ARNT like 2): (cell type enhanced, 120.5 nCPM)
- ANKRD35: (cell type enhanced, 40.5 nCPM)
- RASSF9: (cell type enhanced, 102.1 nCPM)
- F3: (cell type enhanced, 950.2 nCPM)
- SEMA3A (semaphorin 3A): (cell type enhanced, 269.6 nCPM)
- STEAP1: (cell type enhanced, 87.9 nCPM)
- CD9: (cell type enhanced, 1893.0 nCPM)
- CLCA2: (cell type enhanced, 172.7 nCPM)
- SLC2A10: (cell type enhanced, 51.2 nCPM)
- PIK3R3: (cell type enhanced, 29.7 nCPM)
- PER2: (cell type enhanced, 282.8 nCPM)
- TOX3: (cell type enhanced, 200.0 nCPM)
- HEY1: (cell type enhanced, 71.8 nCPM)
- SCNN1B (sodium channel epithelial 1 subunit beta): (cell type enhanced, 204.4 nCPM)
- CLDN10: (cell type enhanced, 178.2 nCPM)
- EPAS1: (cell type enhanced, 722.3 nCPM)
- CYB5R3 (cytochrome b5 reductase 3): (cell type enhanced, 86.2 nCPM)
- GABRP: (cell type enhanced, 145.2 nCPM)
- IRX5: (cell type enhanced, 34.7 nCPM)
- SLC15A2: (cell type enhanced, 163.0 nCPM)
- SHISA2: (cell type enhanced, 25.8 nCPM)
- DUOXA1: (cell type enhanced, 76.7 nCPM)
- BEND5: (cell type enhanced, 44.1 nCPM)
- ADH7: (cell type enhanced, 198.4 nCPM)
- GALNT6: (cell type enhanced, 106.8 nCPM)
- NOS2: (cell type enhanced, 52.8 nCPM)
- MRTFB (myocardin related transcription factor B): (cell type enhanced, 493.0 nCPM)
- WNT7B: (cell type enhanced, 37.3 nCPM)
- MSLN: (cell type enhanced, 215.0 nCPM)
- ZNF648: (cell type enhanced, 1.0 nCPM)
- LAYN: (cell type enhanced, 84.2 nCPM)
- A4GALT: (cell type enhanced, 10.7 nCPM)
